autosomal dominant vitreoretinochoroidopathy
Xenopus tropicalis, Alliance of Genome Resources disease annotations

A hereditary retinal dystrophy characterized by abnormal chorioretinal hypopigmentation and hyperpigmentation typically lying between the vortex veins and the ora serrata for 360 degrees and other ocular developmental anomalies that has material basis in heterozygous mutation in the BEST1 gene on chromosome 11q12.3.

Identifier: DOID:0111569
Synonyms: ADVIRC; Vitreoretinochoroidopathy; Vitreoretinochoroidopathy, Autosomal Dominant, With Nanophthalmos; Vitreoretinochoroidopathy dominant; vitreoretinochoroidopathy with microcornea, glaucoma, and cataract; VRCP
Parent terms: is a autosomal dominant disease; is a choroid disease; is a hereditary retinal dystrophy
Evidence codes: IEA electronic annotation

Associated genes (1):
- best1 (bestrophin 1): implicated via orthology, IEA based on BEST1 (Hsa)
